Organism: Saccharomyces cerevisiae S288C
Source: Alliance of Genome Resources disease annotations
Evidence codes: IEA electronic annotation

Associated genes (1):
- OPI10 (Opi10p): implicated via orthology, IEA based on HIKESHI (Hsa)

Disease: hypomyelinating leukodystrophy 13
A hypomyelinating leukodystrophy characterized by autosomal recessive inheritance of infantile onset of delayed psychomotor development, axial hypotonia, and spasticity associated with delayed myelination and periventricular white matter abnormalities that has material basis in homozygous mutation in the C11ORF73 gene on chromosome 11q14.
Identifier: DOID:0060795
Synonyms: HIKESHI-RELATED CONDITION; HLD13
Parent terms: is a autosomal recessive disease; is a hypomyelinating leukodystrophy
